GOBP_REGULATION_OF_INTRINSIC_APOPTOTIC_SIGNALING_PATHWAY_BY_P53_CLASS_MEDIATOR
Homo sapiens, MSigDB 2026.2.Hs, GO biological process

regulation of intrinsic apoptotic signaling pathway by p53 class mediator

Exact source: GO:1902253

Members (31):
ARMC10, ATAD5, BCL2, BCL2L12, CD44, CD74, EIF5A, ING2, KDM1A, MARCHF7, MDM2, MDM4, MIF, MIR186, MIR21, MSX1, MUC1, MYC, PDCD5, PPEF1, PRKN, PTTG1IP, RPL26, RPS7, SIRT1,
TAF9, TAF9B, TP53BP1, TRIAP1, UBB, ZNF385A
